intermediate stratum of r2Lim
Mus musculus (genes given as human orthologs), Harmonizome dataset Allen Brain Atlas Adult Mouse Brain Tissue Gene Expression Profiles

Set type: tissue
Association: gene-tissue associations by differential expression of gene across tissues
Measurement: gene expression by in situ hybridization

High expression (344):
AP1G2, RASSF10, DACH2, MCAM, RWDD1, NINJ1, HDDC2, RHBDD3, TIMM10, GORAB, XK, NXPE3, KLRG1, ZCRB1, OR4B1, CDX4, NIPBL, EIF1AX, RASSF6, DMGDH, ORAI1, DCAF12, RMC1, FN3K, STK32A,
PKN3, SCAMP1, EXOC2, EID3, RPAIN, UBR1, CA1, PRDX2, CASP14, RPRD2, IDI1, RUVBL2, BCL2L13, TEX55, WDR7, NIF3L1, KLHL27, NFKBIB, PPP2R2D, FKBP11, LAYN, VEZF1, P2RX5, UFD1, POLR2J,
NCF1, DMP1, SARM1, EEF1AKMT2, DBH, AHNAK2, BLZF1, CYREN, BOD1, ADAMTS14, FLT4, CKAP5, DFFA, RNF113A, EVPL, SHISAL2B, EPRS1, H1-3, NOG, TAB3, UPK3BL1, SLC35F2, MRPL18, OSTF1, PEX6,
TMEM86B, LYRM1, DNPEP, GGA3, LGALS2, CDK1, COX6B1, SLC41A2, PDE12, KCNJ14, LARP4, GRAP, RBM46, MRPS33, ARHGAP15, PRR14L, RADX, FBXL18, MAOA, IPO11, TPD52L3, LCP1, NME1, TNS1, PTCD3,
CHODL, CFL2, PHIP, SENP5, ZNF592, CIDEC, ZGRF1, SUPV3L1, MON1A, SKAP2, UTS2, ERAL1, SURF2, SUPT4H1, TBC1D31, PACRG, RAMAC, TTK, USP14, ZSCAN22, SIAE, PLS1, NQO2, YEATS2, CDKN3,
TELO2, ZNF354B, ELL3, ITM2A, ITPRIP, FGF1, CHPF, TANGO6, NUBP1, RIOX1, OVCH2, TTC36, CRYGN, CACYBP, SFTPC, UPP2, SLC5A7, LRRC41, LZTS2, DDX51, BBOF1, ARHGEF18, ASB13, ABCA1, KCNRG,
CCDC191, FYTTD1, ADIPOR1, CCDC186, FMO3, LGMN, MRPL21, MAP3K13, FES, MEP1B, CKB, DDX10, SLC6A2, AKTIP, SLC18A3, ASXL1, HPS3, TRAPPC1, TMEM126B, RAB3GAP2, ORC1, COQ10A, LIPF, CREBL2, ING3,
FAM8A1, LENG1, FMC1, NME2, GPR180, NEUROD4, MOB2, ARL14EPL, C8orf58, CAPRIN1, IGSF10, TAGLN3, ZBTB25, TMEM121, ATXN10, TM2D1, IGHMBP2, MBD5, ZCCHC2, SRP19, PFDN1, CCDC43, PGAP4, VGLL4, ERCC5,
METAP1, VIRMA, CEP152, MRPL34, DCAF15, PAQR7, RPA2, R3HCC1L, MUC5B, CCDC92, MAP1B, PDCD6IP, DYNC1LI2, CTSW, UBE2V2, STAT2, ZDHHC3, CCDC110, TSEN2, TTC9C, ZNF526, RETSAT, CD55, ARMCX2, SLC29A2,
CRYGS, ZMAT2, TDRP, TSPAN12, LRBA, TNK2, IAH1, EEA1, SS18L2, KDM6B, TDP2, TMEM87A, PPP2R2A, KLHL6, MSANTD1, REL, ENTPD3, IP6K3, BCL2, DIPK1A, MPLKIP, NABP1, RPP30, P2RX6, TIMM8A,
GULP1, TRIM72, TRIM42, KLK14, NCBP3, BCHE, ZMYM1, FAABTP, SPARCL1, COPRS, SMIM20, IMPA1, SYNC, TMEM43, ZNHIT1, CCT3, TMEM106A, PWWP2B, HAS3, PYGB, PCYT2, S100A14, PSTK, RPS18, LIG3,
WARS1, MUTYH, COL14A1, STK31, LOC100130301, DPYSL3, SGCB, CMPK2, CPEB3, GSDMD, DQX1, DTX3L, MFAP3L, EHD3, GIMAP1-GIMAP5, ENPEP, ELMOD2, EID2, MIGA1, UTS2B, PARD3B, TRAPPC4, CAND1, GPX4, ITGA9,
CYB5R1, LRRC61, CISD3, AP1M1, CAPN2, ACOX2, CDV3, THRSP, KCTD15, MSH2, CCDC87, ANKS1A, BEND6, HIBCH, ATG2A, ZNF449, GLRA4, RBAK, FAM228A, ITPR3, GPR107, FLAD1, RAB3GAP1, ZZEF1, APMAP,
TTC23L, CD151, BABAM1, PROSER1, KATNIP, THEM6, HADHA, C9orf72, UFSP2, CAT, ANXA4, TBCD, PAPPA, TRAPPC12, CYP39A1, ABCB9, NUCB1, TAF6L, ETNK1

Low expression (279):
OR2T1, SUSD5, OR5I1, MANSC4, ITGA1, RNF169, UNK, C8orf74, MYBPC2, AIF1, ZC3H6, LOC152586, APOBEC4, KIF4A, HIC1, POLQ, SHISA2, RBM39, UGGT2, ZNF865, MEIOC, ASB2, SYT8, FCER1G, MYOD1,
C1QB, PARD6B, AP1S3, ING5, GSC2, RAD51D, OR10J5, WDR38, PARD6G, FJX1, TMEM95, OR1I1, XRCC2, RNF2, TREM1, KRT40, RTN4RL1, FRMD6, FOXL1, HPX, FOXG1, SOX4, SNAI2, FZD3, POF1B,
PCDHGA7, MFGE8, NCCRP1, ZNF616, ACKR2, CDH1, TERB1, MFSD2B, SYNPO, ALG3, PCDHGA10, FBXO17, IL22RA1, SLC66A2, SLCO2A1, SPMAP2L, MPZL3, LRRK2, KDM6A, ARL4A, GPR161, LIPG, RAD9B, ISLR, FRAS1,
SENP1, KLF4, SEMA4C, AMER3, SELENON, MARVELD1, RGL3, NLRP12, SLC66A1, TNFAIP2, FOXD1, ANKRD34A, NAT8B, AQR, EFCAB6, NCOR1, SMTNL2, GATA2, FSHR, NEK8, GLDC, KCNG3, IYD, CXCL14, ADAM29,
OR13J1, PLK5, OSR1, DENND10, MRGPRX4, DHTKD1, KLHL3, PCDHGA12, HAND1, EN2, SVBP, METTL22, DNAJB13, LHX2, CD37, LRRC38, LOC100129924, WNT5A, IRF7, ATF5, GNG10, D2HGDH, TULP3, ABCA12, CD36,
FAT4, HACD4, PRF1, SLC10A1, STAG3, SECTM1, C3AR1, HEG1, SLCO6A1, FOS, PRG2, RBM44, TCEANC, UVSSA, CCND1, NXPH2, AMELY, CCDC175, RASSF1, CALB1, TMEM154, MTARC2, CCL5, NLRC4, ADAMTSL1,
BAHCC1, TAS2R13, ARID5A, TINAG, TM9SF1, ALKBH8, CCDC15, FAM110D, SRPX, BMP2, LIF, H2BC7, RHOBTB2, NUPR1, MEF2C, SH3YL1, OSBPL3, COL9A3, TICAM1, PLXNC1, CCR6, GABRG3, ARMC12, SLC6A6, SLC39A1,
GAS2L3, LIN9, SLURP1, NT5DC3, MPIG6B, OR2C1, ABHD12B, ARSB, RAB8B, FAM217B, TOM1L1, C19orf67, EMC2, MIXL1, ABHD15, CCR8, CRABP2, RETN, ZDHHC11, H2AC15, POLE2, C10orf53, L3HYPDH, TAS2R42, LOC100132146,
CNTLN, GALNT14, TSPAN14, ZNF667, HSPA12B, FCGR2A, C1QTNF2, VANGL1, DUSP6, SNTA1, PODNL1, PHETA2, TAF12, MAGEE2, GPR142, CDC25C, ZNF354A, CDKL5, LAMC1, ARHGEF7, CYP1A1, MARCKSL1, IGSF8, VAX1, ID2,
TRPC4, SLC6A3, CNKSR2, MPZL1, ZNF445, NINL, MTPN, MANSC1, RASAL3, FBXL3, MMP21, SBF2, SLC22A6, PCSK4, LAMA4, ST14, PROX1, ERCC6L, SMAGP, MEI4, LYPD6, BSX, EPHX3, BOC, CNDP1,
GPX8, IGFBP5, NHERF4, DRC11, SLC26A3, HIF3A, EPCIP, LYSMD3, CYBB, LHFPL2, DNAH2, STARD8, C11orf91, ZC3H12B, FOXA1, DNAL4, OR6A2, SLC46A2, AUTS2, CRIP1, SAMD8, CFB, LGR6, SLC6A20, P2RY1,
GP6, TRAT1, RELL1, AXL
